dilated seminiferous tubule
Mus musculus, Mouse Genome Informatics, Mammalian Phenotype annotations of single-gene genotypes

the luminal space of one or more of the seminiferous tubules is increased in volume or area, usually with an increase in contained fluid

Identifier: MP:0009257
Synonyms: dilated seminiferous tubules; seminiferous tubule dilation
Parent terms: is a abnormal seminiferous tubule morphology

Genes whose perturbation gives this phenotype (8):
- Adgrg2 (adhesion G protein-coupled receptor G2): Adgrg2<tm1Bend>/Y PMID:15367682
- E2f5 (E2F transcription factor 5): E2f5<tm1Dli>/E2f5<tm1Dli> PMID:26825228
- Esr1 (estrogen receptor 1 (alpha)): Esr1<tm1Ksk>/Esr1<tm1Ksk> PMID:8895349; Esr1<tm1Ksk>/Esr1<tm1Ksk> PMID:12855748
- Gba2 (glucosidase beta 2): Gba2<tm1Rus>/Gba2<tm1Rus> PMID:17080196
- Lrat (lecithin-retinol acyltransferase (phosphatidylcholine-retinol-O-acyltransferase)): Lrat<tm1Log>/Lrat<tm1Log> PMID:16174770
- Nr0b1 (nuclear receptor subfamily 0, group B, member 1): Nr0b1<tm1.1Lja>/Y PMID:11564714
- Orai1 (ORAI calcium release-activated calcium modulator 1): Orai1<Gt(XL922)Byg>/Orai1<Gt(XL922)Byg> PMID:26969191
- Vdr (vitamin D (1,25-dihydroxyvitamin D3) receptor): Vdr<tm1Ska>/Vdr<tm1Ska> PMID:10746634
